# bone mineral density quantitative trait locus 1

Organism: Homo sapiens
Source: GenCC gene-disease validity submissions

Genes (1):
- LRP5 (LDL receptor related protein 5): definitive (autosomal dominant, G2P) PMID:11741193 PMID:12579474

Identifier: MONDO:0044271
